PA2G4 (proliferation-associated 2G4)
Homo sapiens, ChEA3 tissue library, circulatory

Content: genes co-expressed with the factor in samples of this tissue

Co-expressed genes (300):
NOP56, MRTO4, DKC1, MTFR2, GINS2, PLK1, RFC2, CDCA8, EBNA1BP2, NUDC, SSRP1, CDC20, CDC45, CDCA5, TPX2, OIP5, SUV39H1, LAS1L, EXOSC10, CDC25C, NOP2, TUBA1C, ORC1, XRCC6, TRIP13,
NCAPH, MCM7, CENPA, CIAPIN1, KIF4A, CENPH, PCNA, ZWINT, PRIM1, AURKB, CCT2, UBE2C, TUBB4B, TOMM34, WDR5, COQ3, MYBL2, ATP5F1B, CENPN, KIF22, SF3A3, COPS3, RAE1, SNRPB, FANCA,
AURKA, MCM5, CCNB1, TRAIP, E2F1, PSRC1, RPA1, POC1A, NELFCD, RANBP1, KARS1, APOBEC3B, UTP4, KIF2C, CDKN3, PPIH, PKMYT1, ATAD3A, TK1, DCLRE1B, H2AX, ALYREF, RNPS1, BIRC5, NUP85,
SF3B2, RFWD3, TOMM40, DCTPP1, CTNNBL1, PTTG1, NSFL1C, MRPS15, CSTF2, SPAG5, DNAJC9, PIMREG, BOP1, TUBA1B, DSN1, SMYD5, C19orf48P, CCDC86, GPR3, HNRNPAB, MELK, CCT5, UBE2S, CDT1, MCM3,
RRP1, KIFC1, HJURP, WRAP53, PRDX1, CDC6, PSMC3, FEN1, TEAD4, PRMT5, BCL2L12, TSFM, DPH2, RPA2, TROAP, RFC5, UBE2T, NOC2L, MRPL37, METTL1, DTYMK, BYSL, SAPCD2, HYLS1, RCC1,
MRM3, TACC3, NSUN2, NIP7, NUP93, GOT2, PRELID1, CHAF1B, UBE2FP1, PRPF19, RTN4IP1, DEPDC1B, NCAPG2, UTP14A, PLP2, PFN1, TCOF1, PAQR4, NCAPH2, AIFM1, MT2A, RRP9, NME1, GPRIN1, CDCA3,
ATAD3B, EXOSC5, MND1, RP11-501C14.7, PHB1, RACGAP1, PSMG1, ENO1, ASF1B, POLR2C, RECQL4, CDK5RAP1, SACK1D, POLE3, TRAP1, UNG, C1QBP, GMNN, FBXO5, GTSE1, CCT4, DONSON, POLE2, LIG1, EZH2,
ADRM1, PUF60, ACTR5, STIP1, RP11-22B23.1, RHEBL1, ACTL6A, YBX1, TUBG1, HMCES, ATXN7L2, SAE1, PDRG1, FBL, DUSP9, CENPM, SPOUT1, MAPRE1, RFC4, IDH3B, RRP36, KIF18B, AUNIP, NOL12, TEDC2,
ADISSP, CENPV, POLD2, STRA13, MCM2, BRMS1, WDR62, PSMC3IP, CSE1L, HDGF, CCT7, RP13-685P2.7, CEP85, GPRC5D, GNL2, PES1, CFL1, PSMB7, ECHS1, JPT2, PRPF4, MCM6, CHMP1A, KIF23, DDX19B,
TUFM, GRWD1, DDX11, DDX54, WDR77, CCNB2, RBFA, U2AF2, NABP2, ESPL1, CHAF1A, HACL1, DDX12P, ENTR1, CDCA4, WDR53, TMEM52, MAD2L2, MGME1, CCNE1, HAUS1, EXO1, TIGD3, NOB1, PDCD2L,
HUS1B, SRRT, NHP2, EFTUD2, TIMELESS, RPP40, MRPL11, WDR4, CCT3, DISP3, CENPW, BUB1, HSD17B10, NUP188, CYC1, CCNO, NOC4L, PMPCA, RP4-800M22.1, PPP1CA, NAT10, ATP5MC1P4, KCTD14, HROB, HENMT1,
MRGBP, NUDT1, PAFAH1B3, POLA2, FOXM1, SLC25A5, ITPA, E2F2, SMPD4, EIF3I, DDX28, PRPF31, EIF6, GALR2, FBXO43, DAZAP1, PARP2, CDC42BPG, CKS1B, ADM5, CLPTM1L, MT1JP, FAM81A, ZNF511, RUVBL2
